Organism: Xenopus laevis
Source: Alliance of Genome Resources disease annotations
Evidence codes: IEA electronic annotation

Associated genes (117):
- crp.4.L (C-reactive protein, pentraxin-related, gene 4 L homeolog): marker via orthology, IEA based on CRP (Hsa)
- egfr.S (epidermal growth factor receptor S homeolog): marker via orthology, IEA based on EGFR (Hsa)
- mx1.L (MX dynamin-like GTPase 1 L homeolog): marker via orthology, IEA based on MX1 (Hsa)
- pten.L (phosphatase and tensin homolog L homeolog): marker via orthology, IEA based on PTEN (Hsa)
- il1b.S (interleukin 1 beta S homeolog): implicated via orthology, IEA based on IL1B (Hsa)
- crp.2.L (C-reactive protein, pentraxin-related, gene 2 L homeolog): marker via orthology, IEA based on CRP (Hsa)
- bche.L (butyrylcholinesterase L homeolog): implicated via orthology, IEA based on BCHE (Hsa)
- fut2.L (fucosyltransferase 2 (H blood group) L homeolog): implicated via orthology, IEA based on FUT2 (Hsa)
- apoa1.L (apolipoprotein A-I L homeolog): implicated via orthology, IEA based on APOA1 (Hsa)
- tnf.L (tumor necrosis factor L homeolog): implicated via orthology, IEA based on TNF (Hsa)
- crp.L (C-reactive protein, pentraxin-related L homeolog): marker via orthology, IEA based on CRP (Hsa)
- cftr.L (cystic fibrosis transmembrane conductance regulator L homeolog): implicated via orthology, IEA based on CFTR (Hsa)
- tnf.S (tumor necrosis factor S homeolog): implicated via orthology, IEA based on TNF (Hsa)
- slc6a4l.L (solute carrier family 6 (neurotransmitter transporter), member 4 like L homeolog): implicated via orthology, IEA based on SLC6A4 (Hsa)
- hamp.L (hepcidin 1 L homeolog): marker via orthology, IEA based on HAMP (Hsa)
- ptx3.L (pentraxin 3 L homeolog): implicated via orthology, IEA based on PTX3 (Hsa)
- csf3.L (colony stimulating factor 3 L homeolog): implicated via orthology, IEA based on CSF3 (Hsa)
- proc.L (protein C, inactivator of coagulation factors Va and VIIIa L homeolog): implicated via orthology, IEA based on PROC (Hsa)
- abo.4.L (ABO, alpha 1-3-N-acetylgalactosaminyltransferase and alpha 1-3-galactosyltransferase gene 4 L homeolog): implicated via orthology, IEA based on ABO (Hsa)
- egf.L (epidermal growth factor L homeolog): marker via orthology, IEA based on EGF (Hsa)
- fut2.S (fucosyltransferase 2 (H blood group) S homeolog): implicated via orthology, IEA based on FUT2 (Hsa)
- il10.L (interleukin 10 L homeolog): marker via orthology, IEA based on IL10 (Hsa)
- aicda.L (activation-induced cytidine deaminase L homeolog): marker via orthology, IEA based on AICDA (Hsa)
- slc6a14.2.L (solute carrier family 6 member 14, gene 2 L homeolog): implicated via orthology, IEA based on SLC6A14 (Hsa)
- cysltr1.L (cysteinyl leukotriene receptor 1 L homeolog): marker via orthology, IEA based on CYSLTR1 (Hsa)
- erbb2.L (erb-b2 receptor tyrosine kinase 2 L homeolog): marker via orthology, IEA based on ERBB2 (Hsa)
- ache.L (acetylcholinesterase (Cartwright blood group) L homeolog): implicated via orthology, IEA based on ACHE (Hsa)
- xrn1.L (5'-3' exoribonuclease 1 L homeolog): implicated via orthology, IEA based on XRN1 (Hsa)
- serpinc1.L (serpin peptidase inhibitor, clade C (antithrombin), member 1 L homeolog): implicated via orthology, IEA based on SERPINC1 (Hsa)
- cysltr1.S (cysteinyl leukotriene receptor 1 S homeolog): marker via orthology, IEA based on CYSLTR1 (Hsa)
- bche.S (butyrylcholinesterase S homeolog): implicated via orthology, IEA based on BCHE (Hsa)
- gab1.L (GRB2 associated binding protein 1 L homeolog): implicated via orthology, IEA based on GAB1 (Hsa)
- epo.L (erythropoietin L homeolog): implicated via orthology, IEA based on EPO (Hsa)
- aicda.S (activation-induced cytidine deaminase S homeolog): marker via orthology, IEA based on AICDA (Hsa)
- hamp.S (hepcidin 1 S homeolog): marker via orthology, IEA based on HAMP (Hsa)
- plat.L (plasminogen activator, tissue L homeolog): implicated via orthology, IEA based on PLAT (Hsa)
- abo.3.L (ABO, alpha 1-3-N-acetylgalactosaminyltransferase and alpha 1-3-galactosyltransferase gene 3 L homeolog): implicated via orthology, IEA based on ABO (Hsa)
- dock8.L (dedicator of cytokinesis 8 L homeolog): implicated via orthology, IEA based on DOCK8 (Hsa)
- tirap.L (toll-interleukin 1 receptor (TIR) domain containing adaptor protein L homeolog): implicated via orthology, IEA based on TIRAP (Hsa)
- slc26a9.S (solute carrier family 26 (anion exchanger), member 9 S homeolog): implicated via orthology, IEA based on SLC26A9 (Hsa)
- f2.L (coagulation factor II, thrombin L homeolog): marker via orthology, IEA based on F2 (Hsa)
- tlr2.L (toll like receptor 2 L homeolog): marker via orthology, IEA based on TLR2 (Hsa)
- amer1.L (APC membrane recruitment protein 1 L homeolog): implicated via orthology, IEA based on AMER1 (Hsa)
- hmgcr.S (3-hydroxy-3-methylglutaryl-CoA reductase S homeolog): implicated via orthology, IEA based on HMGCR (Hsa)
- fgf7.L (fibroblast growth factor 7 L homeolog): implicated via orthology, IEA based on FGF7 (Hsa)
- tlr2.S (toll like receptor 2 S homeolog): marker via orthology, IEA based on TLR2 (Hsa)
- slc6a14.L (solute carrier family 6 member 14, gene 1 L homeolog): implicated via orthology, IEA based on SLC6A14 (Hsa)
- duox2.S (dual oxidase 2 S homeolog): marker via orthology, IEA based on DUOX2 (Hsa)
- proc.S (protein C, inactivator of coagulation factors Va and VIIIa S homeolog): implicated via orthology, IEA based on PROC (Hsa)
- apoe.S (apolipoprotein E S homeolog): implicated via orthology, IEA based on APOE (Hsa)
- cybb.L (cytochrome b-245, beta polypeptide L homeolog): marker via orthology, IEA based on CYBB (Hsa)
- ache.S (acetylcholinesterase (Cartwright blood group) S homeolog): implicated via orthology, IEA based on ACHE (Hsa)
- cish.L (cytokine inducible SH2 containing protein L homeolog): implicated via orthology, IEA based on CISH (Hsa)
- muc6.L (mucin 6, oligomeric mucus/gel-forming L homeolog): marker via orthology, IEA based on MUC6 (Hsa)
- ltb4r.S (leukotriene B4 receptor S homeolog): marker via orthology, IEA based on LTB4R (Hsa)
- cd40.S (CD40 molecule, TNF receptor superfamily member 5 S homeolog): marker via orthology, IEA based on CD40 (Hsa)
- cdhr3.L (cadherin related family member 3 L homeolog): implicated via orthology, IEA based on CDHR3 (Hsa)
- gclc.S (glutamate-cysteine ligase, catalytic subunit S homeolog): implicated via orthology, IEA based on GCLC (Hsa)
- csf3.S (colony stimulating factor 3 S homeolog): implicated via orthology, IEA based on CSF3 (Hsa)
- f2.S (coagulation factor II, thrombin S homeolog): marker via orthology, IEA based on F2 (Hsa)
- pdcd1.L (programmed cell death 1 L homeolog): marker via orthology, IEA based on PDCD1 (Hsa)
- amer1.S (APC membrane recruitment protein 1 S homeolog): implicated via orthology, IEA based on AMER1 (Hsa)
- crp.2.S (C-reactive protein, pentraxin-related, gene 2 S homeolog): marker via orthology, IEA based on CRP (Hsa)
- slc26a9.L (solute carrier family 26 (anion exchanger), member 9 L homeolog): implicated via orthology, IEA based on SLC26A9 (Hsa)
- atm.L (ATM serine/threonine kinase L homeolog): marker via orthology, IEA based on ATM (Hsa)
- sftpb.S (surfactant, pulmonary-associated protein B S homeolog): implicated via orthology, IEA based on SFTPB (Hsa)
- acvr1b.S (activin A receptor type 1B S homeolog): marker via orthology, IEA based on ACVR1B (Hsa)
- apoe.L (apolipoprotein E L homeolog): implicated via orthology, IEA based on APOE (Hsa)
- fgf2.S (fibroblast growth factor 2 S homeolog): implicated via orthology, IEA based on FGF2 (Hsa)
- mapk8.L (mitogen-activated protein kinase 8 L homeolog): marker via orthology, IEA based on MAPK8 (Hsa)
- slc11a1.L (solute carrier family 11 member 1 L homeolog): implicated via orthology, IEA based on SLC11A1 (Hsa)
- ccnd2.L (cyclin D2 L homeolog): marker via orthology, IEA based on CCND2 (Hsa)
- mthfr.L (methylenetetrahydrofolate reductase (NAD(P)H) L homeolog): implicated via orthology, IEA based on MTHFR (Hsa)
- ccnd2.S (cyclin D2 S homeolog): marker via orthology, IEA based on CCND2 (Hsa)
- il1b.L (interleukin 1 beta L homeolog): implicated via orthology, IEA based on IL1B (Hsa)
- mthfr.S (methylenetetrahydrofolate reductase (NAD(P)H) S homeolog): implicated via orthology, IEA based on MTHFR (Hsa)
- fgf2.L (fibroblast growth factor 2 L homeolog): implicated via orthology, IEA based on FGF2 (Hsa)
- egfr.L (epidermal growth factor receptor L homeolog): marker via orthology, IEA based on EGFR (Hsa)
- gstp1.L (glutathione S-transferase pi 1 L homeolog): implicated via orthology, IEA based on GSTP1 (Hsa)
- cish.S (cytokine inducible SH2 containing protein S homeolog): implicated via orthology, IEA based on CISH (Hsa)
- mapk8.S (mitogen-activated protein kinase 8 S homeolog): marker via orthology, IEA based on MAPK8 (Hsa)
- serpinc1.S (serpin peptidase inhibitor, clade C (antithrombin), member 1 S homeolog): implicated via orthology, IEA based on SERPINC1 (Hsa)
- hmgcr.L (3-hydroxy-3-methylglutaryl-CoA reductase L homeolog): implicated via orthology, IEA based on HMGCR (Hsa)
- hmox1.S (heme oxygenase 1 S homeolog): marker via orthology, IEA based on HMOX1 (Hsa)
- hmox1.L (heme oxygenase 1 L homeolog): marker via orthology, IEA based on HMOX1 (Hsa)
- slc9a3.L (solute carrier family 9 member A3 L homeolog): implicated via orthology, IEA based on SLC9A3 (Hsa)
- pten.S (phosphatase and tensin homolog S homeolog): marker via orthology, IEA based on PTEN (Hsa)
- f3.L (coagulation factor III (thromboplastin, tissue factor) L homeolog): implicated via orthology, IEA based on F3 (Hsa)
- il10.S (interleukin 10 S homeolog): marker via orthology, IEA based on IL10 (Hsa)
- bchel.S: implicated via orthology, IEA based on BCHE (Hsa)
- slc6a4.L (solute carrier family 6 (neurotransmitter transporter), member 4 L homeolog): implicated via orthology, IEA based on SLC6A4 (Hsa)
- ace.L (angiotensin I converting enzyme L homeolog): implicated via orthology, IEA based on ACE (Hsa)
- sftpb.L (surfactant, pulmonary-associated protein B L homeolog): implicated via orthology, IEA based on SFTPB (Hsa)
- gab1.S (GRB2 associated binding protein 1 S homeolog): implicated via orthology, IEA based on GAB1 (Hsa)
- slc6a4l.S (solute carrier family 6 (neurotransmitter transporter), member 4 like S homeolog): implicated via orthology, IEA based on SLC6A4 (Hsa)
- abop.L: implicated via orthology, IEA based on ABO (Hsa)
- erbb2.S (erb-b2 receptor tyrosine kinase 2 S homeolog): marker via orthology, IEA based on ERBB2 (Hsa)
- bchel.L (butyrylcholinesterase like L homeolog): implicated via orthology, IEA based on BCHE (Hsa)
- epo.S (erythropoietin S homeolog): implicated via orthology, IEA based on EPO (Hsa)
- mbl2.L (mannose binding lectin 2 L homeolog): marker via orthology, IEA based on MBL2 (Hsa) | implicated via orthology, IEA based on MBL2 (Hsa)
- slc6a4.S (solute carrier family 6 (neurotransmitter transporter), member 4 S homeolog): implicated via orthology, IEA based on SLC6A4 (Hsa)
- ptx3.S (pentraxin 3 S homeolog): implicated via orthology, IEA based on PTX3 (Hsa)
- cfh.S (complement factor H S homeolog): implicated via orthology, IEA based on CFH (Hsa)
- f3.S (coagulation factor III (thromboplastin, tissue factor) S homeolog): implicated via orthology, IEA based on F3 (Hsa)
- acvr1b.L (activin A receptor type 1B L homeolog): marker via orthology, IEA based on ACVR1B (Hsa)
- xrn1.S (5'-3' exoribonuclease 1 S homeolog): implicated via orthology, IEA based on XRN1 (Hsa)
- cfh.L (complement factor H L homeolog): implicated via orthology, IEA based on CFH (Hsa)
- fgf7.S (fibroblast growth factor 7 S homeolog): implicated via orthology, IEA based on FGF7 (Hsa)
- ltb4r.L (leukotriene B4 receptor L homeolog): marker via orthology, IEA based on LTB4R (Hsa)
- apoa1.S (apolipoprotein A-I S homeolog): implicated via orthology, IEA based on APOA1 (Hsa)
- duox2.L (dual oxidase 2 L homeolog): marker via orthology, IEA based on DUOX2 (Hsa)
- pdcd1.S (programmed cell death 1 S homeolog): marker via orthology, IEA based on PDCD1 (Hsa)
- gclc.L (glutamate-cysteine ligase, catalytic subunit L homeolog): implicated via orthology, IEA based on GCLC (Hsa)
- serpinf1.L (serpin peptidase inhibitor, clade F (alpha-2 antiplasmin, pigment epithelium derived factor), member 1 L homeolog): marker via orthology, IEA based on SERPINF1 (Hsa)
- abo.2.L (ABO, alpha 1-3-N-acetylgalactosaminyltransferase and alpha 1-3-galactosyltransferase gene 2 L homeolog): implicated via orthology, IEA based on ABO (Hsa)
- cd40.L (CD40 molecule, TNF receptor superfamily member 5 L homeolog): marker via orthology, IEA based on CD40 (Hsa)
- cftr.S (cystic fibrosis transmembrane conductance regulator S homeolog): implicated via orthology, IEA based on CFTR (Hsa)

Further genes annotated to more specific terms (254):
abce1.L, abce1.S, ada.2.S, ada.L, ada.S, ada2.L, ada2.S, adipoq.L, adipoq.S, adrb1.L, adrb1.S, adrb2.L, adrb2.S, akt1.L, akt1.S, alb.L, alb.S, alox5.L, alox5.S, app.L, app.S, arhgap44.L, arhgap44.S, atf3.L, atf3.S,
bace1.L, bace1.S, bcor.L, bcor.S, bpi.4.L, brinp3.L, brinp3.S, c1r.L, c1s.L, c3.L, c3.S, ccl20.L, ccl20.S, ccl5.L, ccl5.S, ccr2.L, ccr2.S, cd36.L, cd36.S, cd40lg.L, cd40lg.S, cd86.L, cd86.S, cfb.L, cfb.S,
chit1.S, clec4m.L, col1a1.L, col1a1.S, comt.2.S, comt.L, comt.S, ctla4.L, ctla4.S, ctsc.L, ctsc.S, cxcl10.L, cxcl10.S, cxcl12.L, cxcl12.S, cxcl8a.L, cxcl8a.S, cxcl9.S, cxcr4.L, cxcr4.S, cyba.L, cyba.S, cyp1a1.L, cyp1a1.S, cyp27b1.L,
cyp27b1.S, cyp2b6.L, dab2ip.L, dab2ip.S, ddit3.L, ddit3.S, dsg1.L, dsg1.S, dusp14.L, dusp14.S, ercc2.L, ereg.L, ereg.S, esr1.L, esr1.S, fas.S, fmod.S, foxp3.L, foxp3.S, galc.L, gbe1.L, gbe1.S, gc.S, ggt1.L, ggt1.S,
gnrh1.L, gsn.L, gsn.S, gstm1.S, gstt1.L, gzma.L, gzma.S, ido2.L, ifng.L, ifng.S, ifngr2.L, ifngr2.S, igf1.L, igf1.S, igf2.L, igf2.S, ikbkg.L, il18.L, il18.S, il1r1.S, il1r2.L, il21r.L, il21r.S, il26.L, il4r.L,
il4r.S, il6.L, il6.S, il6r.L, il6r.S, irak1.L, irak1.S, irak4.L, irf1.L, irf1.S, itgb2.L, itih4.S, jak2.L, jak2.S, jun.L, jun.S, kcnk1.L, kcnk1.S, kmt2e.L, kmt2e.S, lepr.L, lepr.S, lpin2.L, lpin2.S, lta.L,
lta.S, mfn1.L, mfn1.S, mhc1-uaa.L, mif.L, mki67.L, mki67.S, mmp1.L, mmp1.S, mmp2.S, mmp9.2.L, mmp9.2.S, mmp9.S, mpo.L, mpo.S, myd88.L, myd88.S, ncr3.L, ncstn.L, ncstn.S, nefl.L, nefl.S, nefm.L, nefm.S, nes.L,
nes.S, nfe2l2.L, nfe2l2.S, nfkbia.L, nfkbia.S, nos2.L, nos2.S, nppc.L, nppc.S, otulin.S, parp1.L, pdcd1lg2.L, pdcd1lg2.S, pecam1.L, pecam1.S, ppia.L, ppia.S, prf1.L, psen1.L, psen1.S, psenen.L, psenen.S, ptpn22.L, ptpn6.L, ptpn6.S,
rac2.L, rac2.S, rela.L, rela.S, ren.S, ripk3l.2.L, rora.L, rora.S, rorc.L, rorc.S, selp.L, selp.S, serpina1.L, serpina1.S, serpine1.L, serpine1.S, sftpa1.L, socs1.L, socs1.S, socs3.L, socs3.S, socs3l.L, socs3l.S, sp110.L, sppl2a.L,
sppl2a.S, stat1.L, stat1.S, stat4.L, stat6.L, stat6.S, sting1.S, tap2.L, tbx21.L, tbx21.S, tgfb1.L, tgfb1.S, thpo.L, thpo.S, tlr1.L, tlr3.L, tlr6.L, tlr7.L, tlr8.L, tlr9.L, tnc.L, tnc.S, tnfrsf1a.L, tnfrsf1a.S, trem2.S,
vcam1.L, vcam1.S, vdr.L, vdr.S

Disease: bacterial infectious disease
A disease by infectious agent that results in infection, has material basis in Bacteria.
Identifier: DOID:104
Synonyms: bacterial infection; bacterial infections
Parent terms: is a Bacterial Infections and Mycoses
Child terms with annotated genes: primary bacterial infectious disease (144); commensal bacterial infectious disease (41); opportunistic bacterial infectious disease (5); infective endocarditis (1); urinary tract infection (8); pelvic inflammatory disease (8); osteomyelitis (11); dental caries (6); bacterial vaginosis (1); bacterial gastritis (4); periodontitis (62); rheumatic myocarditis (4); Spirochaetales Infections (16); Central Nervous System Bacterial Infections (19); Gram-Positive Bacterial Infections (148); Bacterial Skin Diseases (13); Sexually Transmitted Diseases (113); Bacterial Eye Infections (8); Bacterial Lung Diseases (25); Gram-Negative Bacterial Infections (47)
